# alanine-tRNA ligase activity

Organism: Dictyostelium discoideum
Source: Gene Ontology annotations
Aspect: molecular function
Evidence codes: IBA biological aspect of ancestor; IEA electronic annotation; ISS sequence or structural similarity

Catalysis of the reaction: ATP + L-alanine + tRNA(Ala) = AMP + diphosphate + L-alanyl-tRNA(Ala).

Genes annotated directly (2):
- malaS (alanine-tRNA ligase): enables, IEA; ISS; IBA
- alaS (alanine-tRNA ligase): enables, IEA; ISS; IBA

Identifier: GO:0004813
Synonyms: alanyl-tRNA synthetase activity
Parent terms: is a aminoacyl-tRNA ligase activity
